H1FX-AS1
Homo sapiens, Enrichr library lncHUB lncRNA Co-Expression

Set type: genes whose expression correlates most with the named gene across public RNA-seq samples
Resource: https://amp.pharm.mssm.edu/lnchub/

Genes (100):
- AAAS (aladin WD repeat nucleoporin)
- ABHD17A (abhydrolase domain containing 17A, depalmitoylase)
- ADA (adenosine deaminase)
- ALKBH6 (alkB homolog 6, nucleotide demethylase)
- ASF1B (anti-silencing function 1B histone chaperone)
- AURKB (aurora kinase B)
- BANF1 (barrier to autointegration nuclear assembly factor 1)
- BICRA (BRD4 interacting chromatin remodeling complex associated protein)
- C17orf67 (chromosome 17 open reading frame 67)
- C1orf35 (chromosome 1 open reading frame 35)
- CCNB2 (cyclin B2)
- CCR9 (C-C motif chemokine receptor 9)
- CD1A (CD1a molecule)
- CD1B (CD1b molecule)
- CD1E (CD1e molecule)
- CD3D (CD3 delta subunit of T-cell receptor complex)
- CD3E (CD3 epsilon subunit of T-cell receptor complex)
- CD8B (CD8 subunit beta)
- CDCA3 (cell division cycle associated 3)
- CDKN2D (cyclin dependent kinase inhibitor 2D)
- CDT1 (chromatin licensing and DNA replication factor 1)
- CHTF18 (chromosome transmission fidelity factor 18)
- CNOT3 (CCR4-NOT transcription complex subunit 3)
- COPE (coat protein complex I subunit epsilon)
- CTU1 (cytosolic thiouridylase subunit 1)
- DCAF15 (DDB1 and CUL4 associated factor 15)
- DDX39A (DExD-box helicase 39A)
- DUT (deoxyuridine triphosphatase)
- E2F2 (E2F transcription factor 2)
- E4F1 (E4F transcription factor 1)
- EEFSEC (eukaryotic elongation factor, selenocysteine-tRNA specific)
- EHMT2 (euchromatic histone lysine methyltransferase 2)
- FBXL12 (F-box and leucine rich repeat protein 12)
- GRAP2 (GRB2 related adaptor protein 2)
- H1-10 (H1.10 linker histone)
- H2AX (H2A.X variant histone)
- HMGB2 (high mobility group box 2)
- HMGN2 (high mobility group nucleosomal binding domain 2)
- KIF22 (kinesin family member 22)
- KMT5C (lysine methyltransferase 5C)
- KRI1 (KRI1 homolog)
- LAT (linker for activation of T cells)
- LCK (LCK proto-oncogene, Src family tyrosine kinase)
- MAZ (MYC associated zinc finger protein)
- MCM2 (minichromosome maintenance complex component 2)
- MEN1 (menin 1)
- MTA1 (metastasis associated 1)
- MTRFR (mitochondrial translation release factor in rescue)
- MUTYH (mutY DNA glycosylase)
- NCBP2AS2 (NCBP2 antisense 2 (head to head))
- NUBP2 (NUBP iron-sulfur cluster assembly factor 2, cytosolic)
- OR10R2 (olfactory receptor family 10 subfamily R member 2)
- OTUB1 (OTU deubiquitinase, ubiquitin aldehyde binding 1)
- PIDD1 (p53-induced death domain protein 1)
- POLR2I (RNA polymerase II subunit I)
- PPP1R35 (protein phosphatase 1 regulatory subunit 35)
- PPP2R3B (protein phosphatase 2 regulatory subunit B''beta)
- PTCRA (pre T cell antigen receptor alpha)
- PTMA (prothymosin alpha)
- PVRIG (PVR related immunoglobulin domain containing)
- RBM10 (RNA binding motif protein 10)
- RBM38 (RNA binding motif protein 38)
- RNPS1 (RNA binding protein with serine rich domain 1)
- RPL28 (ribosomal protein L28)
- RPS15 (ribosomal protein S15)
- SAC3D1 (SAC3 domain containing 1)
- SAMD1 (sterile alpha motif domain containing 1)
- SCAF1 (SR-related CTD associated factor 1)
- SF3A2 (splicing factor 3a subunit 2)
- SH2D1A (SH2 domain containing 1A)
- SIVA1 (SIVA1 apoptosis inducing factor)
- SMPD4 (sphingomyelin phosphodiesterase 4)
- SNRPA (small nuclear ribonucleoprotein polypeptide A)
- SNRPB (small nuclear ribonucleoprotein polypeptides B and B1)
- SOX12 (SRY-box transcription factor 12)
- SPC24 (SPC24 component of NDC80 kinetochore complex)
- SPINDOC (spindlin interactor and repressor of chromatin binding)
- SPSB3 (splA/ryanodine receptor domain and SOCS box containing 3)
- SSBP3 (single stranded DNA binding protein 3)
- STMN1 (stathmin 1)
- TCF7 (transcription factor 7)
- TEDC2 (tubulin epsilon and delta complex 2)
- TFDP2 (transcription factor Dp-2)
- TMEM39B (transmembrane protein 39B)
- TMIGD2 (transmembrane and immunoglobulin domain containing 2)
- TPRA1 (transmembrane protein adipocyte associated 1)
- TRIR (telomerase RNA component interacting RNase)
- TROAP (trophinin associated protein)
- TUBB (tubulin beta class I)
- UBE2S (ubiquitin conjugating enzyme E2 S)
- ZAP70 (zeta chain of T cell receptor associated protein kinase 70)
- ZBTB45 (zinc finger and BTB domain containing 45)
- ZNF414 (zinc finger protein 414)
- ZNF48 (zinc finger protein 48)
- ZNF574 (zinc finger protein 574)
- ZNF579 (zinc finger protein 579)
- ZNF580 (zinc finger protein 580)
- ZNF628 (zinc finger protein 628)
- ZNF653 (zinc finger protein 653)
- ZNRD2 (zinc ribbon domain containing 2)
